# abnormal inner hair cell kinocilium morphology

Organism: Mus musculus
Source: Mouse Genome Informatics, Mammalian Phenotype annotations of single-gene genotypes

any structural anomaly of the nonmotile primary cilium that is found at the apical surface of inner hair cells

Genes whose perturbation gives this phenotype (5):
- Osbpl2 (oxysterol binding protein-like 2): Osbpl2<em1Cya>/Osbpl2<em1Cya> PMID:35041619
- Igf1r (insulin-like growth factor I receptor): Igf1r<tm2.1Arge>/Igf1r<tm2.1Arge> PMID:22159122
- Cdh23 (cadherin related 23 (otocadherin)): Cdh23<v-2J>/Cdh23<v-2J> PMID:18339676
- Cib2 (calcium and integrin binding family member 2): Cib2<em1Xuzg>/Cib2<em1Xuzg> PMID:29255404
- Pcdh15 (protocadherin 15): Pcdh15<av-3J>/Pcdh15<av-3J> PMID:18339676

Further genes annotated to more specific terms (2):
- Grxcr1 (glutaredoxin, cysteine rich 1)
- Mkks (McKusick-Kaufman syndrome)

Identifier: MP:0011061
Synonyms: abnormal inner hair cell kinocilia morphology
Parent terms: is a abnormal inner hair cell stereociliary bundle morphology; is a abnormal kinocilium morphology
Child terms with annotated genes: absent inner hair cell kinocilia (1); abnormal inner hair cell kinocilium location or orientation (2)
